Set: processed
Species: Homo sapiens
Database: Harmonizome dataset GeneRIF Biological Term Annotations
Set type: biological term
Association: gene-biological term associations from literature-supported statements describing functions of genes
Measurement: association by literature curation

Genes (170):
PTPRK FMOD KRAS ANPEP MMP3 ELAVL4 MMP9 TP53 PGAM5 HEXA MASP1 MAN2A1 IL15 ARSG MMP17 ICAM1 DDX5 PEX14 MIR155HG PDGFRB TERT FURIN CASP8 MIR1247 IL1B
MAGEA3 GSPT1 DDIT3 GLI3 MBD4 HLA-DRB1 TGM5 NF1 CTDP1 SSB SOX9 GPR143 SLC45A3 ITM2B GRN APP APLP1 ADAM17 C1QBP PIWIL4 MSTN CXCL11 CRIPTO DEFA1 POLR2MP1
NOTCH1 ADGRA2 IFNA2 HLA-A IGF2 QSOX1 CHGA IL31RA NFKB1 UMOD MAP1LC3A CASP9 ADAMTS9 PDZD2 LRRN3 PECAM1 MIR17 PMEL SDC1 CRIPTO3 APH1A CASP3 GAST POLDIP3 RPS6KB1
CCL15 PSMA1 MIR155 PCSK2 PHEX CASP1 HLA-DQB2 HEXB LIN28A ADAM10 GLG1 SPG7 CTSL MYC DICER1 MMP14 NRG1 KMT2A BIRC2 GNRH1 HLA-B PCSK5 MIR150 MIRLET7A3 IFIT5
DMP1 APOA1 CFLAR GSTA5 KLK8 APLP2 HSPA5 RANBP9 PROX1 PGC PASD1 OS9 HLA-DRB4 SNCA INS VTRNA2-1 APAF1 MET RPL29 WT1 CTAG2 PHYH CXCR3 CREB3 TPP2
HSD11B1 BACE1 ACKR3 TPP1 SRF PEX5 MIR92A1 APEX1 CREB3L4 DUSP8 MTOR GNRH2 HLA-DQA1 IL15RA SRGN AMBP PDGFD TOP2B NPPB SIRT3 ELAC2 LMNA PINK1 CAMP FXN
ATG4B IGSF1 GDF5 IGFBP2 CD40 TOP2A TAF1L EBPL CTSK PCSK1 ACP3 FSCN1P1 FGF23 DLD NANOG XBP1 ETS1 NFKB2 SFTPC ATF6
